Organism: Mus musculus
Source: miEAA, miRPathDB GO Molecular function mature

microRNAs (1):
- mmu-miR-694

microRNA set: modified amino acid binding
